GO term: basophil differentiation
Species: Bos taurus
Database: Gene Ontology annotations
Description: The process in which a relatively unspecialized myeloid precursor cell acquires specialized features of a basophil cell.
Identifier: GO:0030221
Synonyms: basophil cell differentiation
Parent terms: is a granulocyte differentiation
Aspect: biological process
Evidence codes: IEA electronic annotation

Genes annotated directly (2):
- GATA1 (GATA binding protein 1): involved in, IEA
- TAL1 (TAL bHLH transcription factor 1, erythroid differentiation factor): involved in, IEA
